Organism: Homo sapiens
Source: Harmonizome dataset InterPro Predicted Protein Domain Annotations
Set type: protein domain
Association: protein-protein domain associations by sequence similarity to domain signatures
Measurement: association by computational motif search

Genes (757):
TRPS1, ZFAT, ZNF831, ZNF14, ZBTB8A, ZNF48, ZNF610, ZNF266, ZNF816, ZIC1, ZNF574, ZNF570, ZNF638, ZNF236, ZNF140, GLI2, POGZ, ZFP41, ZNF665, ZNF620, ZNF614, ZNF276, ZBTB6, ZNF16, ZNF467,
ZNF449, ZSCAN21, ZBTB47, KLF13, ZNF699, PRDM5, PRDM8, ZNF496, ZNF804B, ZNF358, ZNF85, DPF3, ZBTB33, ZNF639, ZNF24, ZNF438, ZNF510, IKZF1, ZNF518A, ZNF557, ZNF808, ZNF582, ZNF599, ZNF710, ZNF114,
ZNF385B, ZNF414, ZNF552, HIC2, ZNF714, ZFR2, PEG3, ZKSCAN8, ZNF197, SP5, ZNF28, ZNF675, ZBTB21, ZNF211, ZNF483, ZNF746, ZBTB12, ZNF419, ZNF791, ZBTB16, ZNF488, CTCF, ZIM2, ZNF224, OSR2,
ZNF480, ZBTB25, ZNF551, ZFHX2, ZNF841, ZNF254, ZNF626, ZNF195, ZNF471, ZNF550, ZNF292, ZNF286A, ZNF556, ZNF540, ZFP82, ZBTB7A, ZNF506, ZNF385D, KLF1, ZNF25, ZXDB, ZNF853, ANKZF1, ZNF490, BNC2,
ZNF784, ZNF563, ZSCAN5B, ZNF605, ZSCAN16, ZKSCAN1, ZSCAN10, ZIC2, ZNF273, OVOL2, ZFP57, ZNF281, ZNF569, ZFX, ZNF268, SP6, ZNF558, ZNF319, ZNF484, ZNF606, PATZ1, ZNF511, ZNF527, ZNF500, ZFPM2,
ZNF597, PHF20, ZNF354A, PRDM9, ZNF891, ZNF91, BCL11B, ZNF764, ZNF26, ZNF615, ZKSCAN5, DZIP1, GFI1B, ZNF501, ZNF175, ZNF608, PRMT3, TSHZ2, ZNF621, ZNF263, RBAK, ZFPM1, ZNF564, SALL3, ZBTB46,
ZNF771, ZBTB2, ZNF780A, YOD1, ZNF644, ZNF695, ZNF22, ZNF850, ZSCAN18, ZNF117, ZFHX4, DNAJC21, ZNF781, ZNF430, ZNF592, RLF, ZNF596, ZNF625, ZNF383, GLI3, FIZ1, ZNF350, ZNF57, KLF10, ZNF546,
ZMAT4, ZNF101, ZNF443, ZNF572, ZFHX3, ZNF593, ZIC3, ZNF792, ZBTB9, ZXDA, EGR4, ZNF17, ZBTB48, ZNF280D, ZBTB1, ZNF729, ZNF444, ZNF485, GLIS1, ZNF222, ZNF136, SNAI1, ZNF121, ZNF160, ZNF843,
ZNF526, ZFP14, ZFP28, PRDM12, BNC1, PRDM16, ZNF670, ZNF821, ZFP69, ZBTB17, ZNF684, ZNF417, MAZ, ZNF622, ZNF835, OVOL1, ZNF630, ZNF207, GFI1, YY1, ZBTB42, REPIN1, ZNF623, ZBTB7B, GLIS2,
ZIM3, ZNF19, ZNF3, ZNF76, ZNF280A, DZIP1L, ZNF609, GTF2H2C, FEZF2, ZKSCAN2, ZNF787, ZNF785, ZNF208, HIC1, ZNF646, ZBTB40, ZNF780B, KLF6, ZNF878, ZSCAN4, ZNF786, ZNF805, GLI4, ZSCAN1, YY2,
ZNF575, PLAG1, PRDM2, ZNF667, ZNF655, ZNF883, ZNF568, ZNF577, ZBTB18, ZNF641, ZNF341, ZNF366, ZNF134, ZNF169, ZNF74, ZFP2, ZNF576, GLIS3, ZNF234, ZNF562, ZNF420, ZNF497, ZNF34, ZXDC, ZNF214,
ZNF660, ZNF517, RBM5, ZFP37, ZKSCAN3, ZNF492, ZNF264, CREB5, HIVEP1, WIZ, ZNF12, ZNF687, ZNF502, ZNF45, ZNF514, ZNF534, ZNF711, ZNF226, ZNF202, ZBTB7C, ZNF547, ZNF33A, ZNF347, ZNF852, ZNF654,
ZNF394, EGR1, ZNF425, ZBTB49, ZNF441, ZNF677, ZNF649, ZNF613, ZNF146, ZNF581, SALL2, JAZF1, ZNF277, ZNF737, ZNF322, TSHZ3, ZNF302, ZNF212, ZFP64, GPATCH8, ZNF536, PRDM4, ZBTB8B, KLF2, ZNF879,
ZNF875, ZFP3, ZNF343, ZNF230, CHAMP1, CBLL2, ZNF701, ZKSCAN4, GTF3A, ZBTB41, KLF8, ZNF521, ZNF565, ZNF382, ZKSCAN7, ZNF233, ZNF287, ZNF628, ZNF648, ZNF789, ZNF844, ZNF80, ZFP92, ZNF705A, ZNF587,
ZNF560, KLF9, ZNF662, SALL1, ZNF587B, ZSCAN25, ZNF812P, ZNF704, ZNF77, ZNF300, ZNF567, ZNF598, ZNF257, INSM1, ZNF736, ZNF775, ZNF84, ZNF740, E4F1, ZNF83, ZNF397, ZNF148, MTF1, ZFP42, ZNF436,
SCRT1, SP3, ZNF668, BCL6, ZNF766, ZNF683, TRMT1L, SP2, ZNF652, DUSP12, ZNF20, ZNF763, ZBTB20, ZNF804A, ZNF491, ZNF619, ZNF507, DPF2, TRIM23, ZNF585B, ZNF474, ZNF776, PRDM14, ZNF664, RBSN,
ZNF529, ZNF716, CASZ1, ZNF713, ZBTB34, ZNF580, IKZF3, REST, FOXP3, ZNF416, ZNF707, ZNF768, ZNF845, HIVEP2, ZNF799, ZNF579, ZBTB3, IKZF5, ZNF679, ZNF658, ZNF232, ZNF800, ZIK1, ZNF761, MZF1,
ZNF174, ZNF624, ZNF132, ZNF2, ZNF367, ZEB2, ZNF256, ZNF688, ZNF451, ZNF285, ZNF774, ZNF428, PLAGL1, ZNF10, ZNF559, PRDM13, ZHX2, ZNF391, ZNF846, PRDM10, ZNF354C, ZNF728, ZNF135, SP4, ZNF7,
ZNF189, ZNF726, ZBTB43, ZNF672, ZNF219, ZNF462, ZNF30, ZNF493, ZNF674, ZNF865, GZF1, ZNF765, ZNF239, ZNF92, ZNF225, ZIC5, ZNF559-ZNF177, ZEB1, ZNF81, MYNN, ZNF410, ZNF384, SCRT2, ZNF689, ZNF316,
ZBTB39, VEZF1, ZNF35, ZNF43, SLC2A4RG, ZNF697, ZNF345, ZHX1, ZNF541, ZNF283, ZNF700, ZNF709, ZNF235, OTOP3, ZNF133, ZNF79, ZNF431, ZNF669, ZNF251, KLF7, ZNF398, ZNF215, ZNF280C, ZNF513, ZNF705G,
ZSCAN30, ZNF200, IKZF2, ZNF696, ZNF221, PRDM6, ZNF543, ZNF284, ZBTB4, ZNF346, ZNF829, ZNF860, ZFP90, KLF11, ZNF250, ZNF528, ZBTB38, ZNF442, ZNF566, ZNF578, ZNF44, ZNF793, ZNF589, ZBTB11, ZNF837,
ZFR, ZNF93, ZNF282, ZNF627, ZNF429, ZNF71, ZNF512, ZNF260, BRPF1, ZNF143, MECOM, INSM2, OSR1, ZNF275, ZBTB10, ZNF33B, ZNF682, ZNF777, ZNF839, BCL11A, ZSCAN31, ZNF629, ZNF18, ZNF418, ZNF782,
ZSCAN29, ADAMTS17, ZNF586, SP8, ZUP1, ZNF407, ZNF468, ZBTB14, ZNF41, KLF4, ZNF749, ZNF823, ZNF124, ZNF69, ZNF735, ZNF554, WT1, CTCFL, ZNF331, ZNF337, ZNF32, SNAI2, ZNF880, ZNF813, ARID2,
ZNF470, ZSCAN32, ZNF75D, ZNF703, ZNF267, ZNF692, ZNF454, ZNF548, ATF2, ZNF385A, SORBS2, ZNF618, ZNF770, ZNF585A, ZNF814, KLF17, ZNF503, ZNF317, NUFIP1, ZNF583, ZNF304, ZSCAN9, TRERF1, ZNF718, ZNF296,
EGR2, ZNF671, ZNF415, ZNF335, ZNF773, APTX, ZNF324B, ZFY, ZNF408, HIVEP3, ADNP2, EGR3, ZNF772, ZNF100, ZNF446, ZNF217, ZNF460, ZSCAN2, ZNF229, KLF12, ZNF691, PLAGL2, ZNF518B, ZIC4, KLF15,
ZNF778, RBM10, ZNF155, ZNF395, ZNF519, IKZF4, ZNF611, ZNF311, ZSCAN22, ZNF445, ZNF616, ZNF286B, ZNF107, ZNF680, ZBTB37, ZNF573, ZNF181, ZNF141, ZNF99, ADNP, ZNF157, ZNF333, ZNF727, ZNF205, ZNF8,
ZNF182, ZBTB32, ZNF561, ZFP69B, ZNF404, ZNF530, FEZF1, ZNF154, ZNF23, ZFP1, ZNF106, RREB1, ZNF549, ZNF732, ZNF320, ZNF90, ZNF705D, ZNF433, ZBTB35, ZNF423, ZNF524, ZNF274, ZNF653, ZNF432, ZNF98,
ZNF721, ZNF354B, ZBTB45, ZNF334, ZNF75A, ZBTB5, ZNF440, ZNF248, ZBTB24, ZFP91, ZSCAN23, TSHZ1, SP9, ZNF142, SNAI3, CIZ1, CPXCR1, ZSCAN5A, AEBP2, ZMAT1, KLF16, ZNF479, ZNF396, SALL4, ZSCAN26,
GTF2H2, ZSCAN20, SP1, ZNF708, ZNF594, ATMIN, ZFP30, KLF5, ZNF223, ZNF681, ZNF324, ZNF532, PRDM1, ZNF138, ZNF227, ZNF329, SP7, ZNF486, ZBTB44, KLF3, ZNF112, ZNF607, ZBTB26, ZNF213, GLI1,
ZNF827, BCL6B, ZNF516, ZNF544, ZNF555, ZNF70, ZNF280B, ZNF473, ZNF600, ZNF184, ZNF362, ZNF571, ZNF253, ZNF584, ATF7, EEA1, ZNF165, ZNF37A, ZNF676, ZNF426, KCMF1, ZNF439, ZNF180, ZNF790, ZNF461,
ZNF730, ZFP62, ZNF836, ZNF512B, ZBTB22, PRDM15, HINFP

Gene list: Zinc finger, C2H2
Link: https://www.ebi.ac.uk/interpro/entry/IPR007087
